Relations of Homo sapiens NME2P1 in curated interaction databases, through Pathway Commons

NME2P1 interacts with ANAPC16 (BioGRID) [PMID 33961781]; ARL6IP6 (IntAct/BioGRID) [PMID 26186194, 28514442, 33961781]; ATF2 (IntAct/BioGRID) [PMID 22304920]; ATXN2 (IntAct/BioGRID) [PMID 28514442, 33961781]; BCAR1 (BioGRID) [PMID 33001583]; BIN3 (IntAct/BioGRID) [PMID 28514442]; C11orf24 (IntAct/BioGRID) [PMID 28514442, 33961781]; CABCOCO1 (IntAct/BioGRID) [PMID 28514442, 33961781]; CASP4 (BioGRID) [PMID 33961781]; CAT (IntAct/BioGRID) [PMID 29568061]; CCDC8 (BioGRID) [PMID 31343991]; CHMP4C (BioGRID) [PMID 31586073]; CHRNA7 (BioGRID) [PMID 33961781]; CKMT2 (IntAct/BioGRID) [PMID 28514442, 33961781]; CLEC16A (BioGRID) [PMID 36538041]; CLRN3 (IntAct/BioGRID) [PMID 26186194, 28514442, 33961781]; COL6A2 (BioGRID) [PMID 33961781]; COPS5 (BioGRID) [PMID 31950832]; DDIT4 (BioGRID) [PMID 33961781]; DEFB110 (BioGRID) [PMID 33961781]; DISC1 (BioGRID) [PMID 33961781]; DUSP22 (BioGRID) [PMID 27432908]; DUSP4 (BioGRID) [PMID 27432908]; DUSP5 (BioGRID) [PMID 33961781]; DUSP6 (BioGRID) [PMID 27432908].
NME2P1 interacts with DUSP8 (BioGRID) [PMID 27432908]; EFNA5 (BioGRID) [PMID 33961781]; EP300 (BioGRID) [PMID 30110629]; EPB41L4A (BioGRID) [PMID 33961781]; FABP1 (BioGRID) [PMID 33961781]; FAM218A (BioGRID) [PMID 33961781]; FAM227B (BioGRID) [PMID 33961781]; FGB (IntAct/BioGRID) [PMID 28514442, 33961781]; FOXR2 (IntAct/BioGRID) [PMID 26186194, 28514442, 33961781]; GAST (IntAct/BioGRID) [PMID 28514442, 33961781]; GPM6B (IntAct/BioGRID) [PMID 28514442, 33961781]; GPR171 (BioGRID) [PMID 33961781]; GTF2B (BioGRID) [PMID 26186194, 33961781]; HSD17B6 (IntAct/BioGRID) [PMID 26186194, 28514442, 33961781]; KAAG1 (BioGRID) [PMID 33961781]; LRAT (IntAct/BioGRID) [PMID 26186194, 28514442, 33961781]; MBD5 (IntAct/BioGRID) [PMID 26186194, 28514442, 33961781]; MED28 (BioGRID) [PMID 33961781]; MGST3 (BioGRID) [PMID 33961781]; MOGAT2 (IntAct/BioGRID) [PMID 26186194, 28514442]; MORF4L1 (BioGRID) [PMID 33961781]; NDUFAF5 (IntAct/BioGRID) [PMID 26186194, 28514442, 33961781]; NFKBIA (IntAct/BioGRID) [PMID 26186194, 28514442, 33961781]; NFYA (IntAct/BioGRID) [PMID 26186194, 28514442, 33961781]; NME1 (IntAct/BioGRID) [PMID 31980649, 33961781].
NME2P1 interacts with NME2 (BioGRID) [PMID 31980649, 33961781]; NME3 (IntAct/BioGRID) [PMID 28514442, 33961781]; NPC2 (IntAct/BioGRID) [PMID 28514442, 33961781]; OCIAD1 (BioGRID) [PMID 33961781]; OR2K2 (IntAct/BioGRID) [PMID 26186194, 28514442, 33961781]; OR2T2 (BioGRID) [PMID 33961781]; OR5F1 (IntAct/BioGRID) [PMID 26186194, 28514442, 33961781]; P2RY12 (IntAct/BioGRID) [PMID 26186194, 28514442, 33961781]; PDK1 (BioGRID) [PMID 28514442, 33961781]; PINK1 (BioGRID) [PMID 31300519]; PLCG2 (BioGRID) [PMID 33961781]; POP4 (IntAct/BioGRID) [PMID 28514442, 33961781]; RAB34 (BioGRID) [PMID 33961781]; RDH12 (IntAct/BioGRID) [PMID 26186194, 28514442, 33961781]; RDH5 (IntAct/BioGRID) [PMID 26186194, 28514442, 33961781]; RECQL4 (BioGRID) [PMID 29229926]; RNF133 (BioGRID) [PMID 33961781]; RNF26 (IntAct/BioGRID) [PMID 26186194, 28514442, 33961781]; RPS21 (BioGRID) [PMID 33961781]; S100A9 (BioGRID) [PMID 33961781]; SDHA (IntAct) [PMID 29128334]; SETX (IntAct/BioGRID) [PMID 28514442, 33961781]; SGF29 (BioGRID) [PMID 33961781]; SIL1 (BioGRID) [PMID 33961781]; SIRT4 (BioGRID) [PMID 26186194, 33961781].
NME2P1 interacts with SKP1 (BioGRID) [PMID 33961781]; SLC25A36 (IntAct/BioGRID) [PMID 26186194, 28514442, 33961781]; SLC25A44 (BioGRID) [PMID 26186194, 33961781]; SLC39A1 (IntAct/BioGRID) [PMID 28514442, 33961781]; SLC44A5 (IntAct/BioGRID) [PMID 28514442, 33961781]; SOD1 (IntAct) [PMID 29128334]; SOX2 (BioGRID) [PMID 34732716]; SRGAP3 (BioGRID) [PMID 33961781]; STC2 (BioGRID) [PMID 33961781]; STRA8 (BioGRID) [PMID 33961781]; TMEM53 (IntAct/BioGRID) [PMID 28514442, 33961781]; TPD52 (BioGRID) [PMID 33961781]; TRIM67 (BioGRID) [PMID 36215168]; TUBB2B (BioGRID) [PMID 33961781]; TUBB4B (IntAct/BioGRID) [PMID 20360068, 33961781]; UBE2J1 (IntAct/BioGRID) [PMID 26186194, 28514442, 33961781]; UCP1 (IntAct/BioGRID) [PMID 26186194, 28514442, 33961781]; UNC119 (BioGRID) [PMID 26186194]; VAMP5 (BioGRID) [PMID 33961781]; VASH2 (IntAct/BioGRID) [PMID 28514442].